Organism: Gallus gallus
Source: Gene Ontology annotations
Aspect: biological process
Evidence codes: IBA biological aspect of ancestor; IEA electronic annotation

Genes annotated directly (3):
- HSP90AB1 (heat shock protein 90 alpha family class B member 1): involved in, IEA
- PSME3IP1 (proteasome activator subunit 3 interacting protein 1): involved in, IEA
- OPHN1 (oligophrenin 1): involved in, IBA; IEA

Further genes annotated to more specific terms (22):
- AQP11 (aquaporin 11)
- BAG5 (BAG cochaperone 5)
- CSNK2A2 (casein kinase 2 alpha 2)
- DDRGK1 (DDRGK domain containing 1)
- GIPC1 (GIPC PDZ domain containing family member 1)
- GLTSCR2 (glioma tumor suppressor candidate region gene 2)
- KAT2A (lysine acetyltransferase 2A)
- KLHL40 (kelch like family member 40)
- MAP1A (microtubule associated protein 1A)
- N4BP1 (NEDD4 binding protein 1)
- OGT (O-linked N-acetylglucosamine (GlcNAc) transferase)
- PHF20L1 (PHD finger protein 20 like 1)
- STYX (serine/threonine/tyrosine interacting protein)
- TAF9 (TATA-box binding protein associated factor 9)
- TLK2 (tousled-like kinase 2)
- TTC36 (tetratricopeptide repeat domain 36)
- UBXN2A (UBX domain protein 2A)
- USP14 (ubiquitin specific peptidase 14)
- USP25 (ubiquitin specific peptidase 25)
- USP38 (ubiquitin specific peptidase 38)
- USP5 (ubiquitin specific peptidase 5)
- WAC (WW domain containing adaptor with coiled-coil)

GO term: negative regulation of proteasomal protein catabolic process
Any process that stops, prevents or reduces the frequency, rate or extent of proteasomal protein catabolic process.
Identifier: GO:1901799
Synonyms: down regulation of proteasomal protein catabolic process; down regulation of proteasome-mediated protein catabolic process; down regulation of proteasome-mediated protein catabolism; down-regulation of proteasomal protein catabolic process; down-regulation of proteasome-mediated protein catabolic process; down-regulation of proteasome-mediated protein catabolism
Parent terms: is a negative regulation of protein catabolic process; is a regulation of proteasomal protein catabolic process
Regulates: negatively regulates proteasomal protein catabolic process
Child terms with annotated genes: negative regulation of proteasomal ubiquitin-dependent protein catabolic process (19); negative regulation of ERAD pathway (4)
